# prevention of polyspermy

Organism: Homo sapiens
Source: Gene Ontology annotations
Aspect: biological process
Evidence codes: IBA biological aspect of ancestor; IEA electronic annotation; ISS sequence or structural similarity

The negative regulation of fertilization process that takes place as part of egg activation, ensuring that only a single sperm fertilizes the egg.

Genes annotated directly (5):
- ASTL (astacin like metalloendopeptidase): involved in, IBA; IEA; ISS PMID:22472438
- PLAT (plasminogen activator, tissue type): involved in, ISS
- ZP1 (zona pellucida glycoprotein 1): involved in, IBA
- ZP2 (zona pellucida glycoprotein 2): involved in, IBA; IEA; ISS PMID:22472438
- ZP4 (zona pellucida glycoprotein 4): involved in, IBA

Further genes annotated to more specific terms (2):
MYH9, NLRP5

Identifier: GO:0060468
Synonyms: negative regulation of fertilization involved in egg activation; polyspermy block
Parent terms: is a negative regulation of fertilization; part of egg activation
Child terms with annotated genes: cortical granule exocytosis (2)
